Organism: Drosophila melanogaster
Source: Gene Ontology annotations
Aspect: cellular component
Evidence codes: IBA biological aspect of ancestor; IDA direct assay; IMP mutant phenotype

Genes annotated directly (7):
- bark (bark beetle): located in, IDA PMID:25982676; IDA PMID:32857972
- CG10339 (uncharacterized protein): is active in, IBA
- dlg1 (discs large 1): located in, IDA PMID:17032735
- Gli (Gliotactin): is active in, IBA | located in, IDA PMID:17032735; IDA PMID:25982676; IDA PMID:32857972; IMP PMID:33064024
- M6 (M6): located in, IDA PMID:32857972
- mud (mushroom body defect): located in, IDA PMID:26886796
- Sym (Symplekin): located in, IDA PMID:25493544

GO term: tricellular tight junction
An specialized occluding junction where three epithelial cells meet. It is composed of a branching network of sealing strands that run perpendicularly to the bicellular tight junction at the point of contact between three epithelial cells in an epithelial sheet.
Identifier: GO:0061689
Parent terms: is a tight junction
